Organism: Homo sapiens
Source: Harmonizome dataset GeneSigDB Published Gene Signatures
Set type: PubMedID
Association: gene-PubMedID associations by PubMedID of publication reporting gene signature
Measurement: association by data aggregation

Genes (91):
ACADVL, AKAP13, ANXA11, APOC3, ATF4, AURKB, BAK1, BCAT2, BTG1, CAMK2D, CAMP, CCL16, CCL2, CCNI, CCR1, CCT6A, CDH11, CDH6, CEBPD, CXCL8, CXCL9, EEF2, EGR3, EIF3E, ENOSF1,
EPS15, ERCC5, EWSR1, FGF1, FHL1, GLRX, GNRH1, GSTA4, GSTT1, GTF2F1, HCLS1, HDAC2, HLA-C, HOXA1, HOXD4, IER2, IGFBP1, IL2RB, IL33R, IRAG2, ITGAV, KRT15, LAMA5, LGALS3BP, LIG3,
LMO2, LTBR, MAN2C1, MAP1B, MCM3, MGST1, MLF2, MMP7, MYO5B, NFIL3, OS9, PCSK1, PDE8A, PFKM, PIM1, PLEKHO1, PNP, PPARG, PRKCA, PSMD2, PSME2, PTGES3, RAB18, RAB8A, RAD23A,
RCBTB2, RCN2, RPSA, RRM2, S100A3, SATB1, SERPINA5, SMG1, SPOP, ST3GAL4, SYK, TFRC, TRIP13, UBE2E1, UBE3A, YWHAE

Gene list: 15846300-SuppTable1
Study: PMID:15846300
Link: http://genesigdb.org/genesigdb/signaturedetail.jsp?signatureId=15846300-SuppTable1
